# ZNF529 (zinc finger protein 529)

Organism: Homo sapiens
Source: ChEA3 tissue library, brain
Content: genes co-expressed with the factor in samples of this tissue

Co-expressed genes (300):
CYSLTR1 HTN1 WDPCP TCAF2 RP11-749H20.3 TMEM212 KCNE4 ASB3 CFAP69 TIGD1 KLRD1 ACSM2A ERVW-1 LDHAL6CP KYNU ASTN2 ABCA9 ZC3H11D MORC4 RPAP2 FRK ZNF471 FAM241A ZNF638 KPNA5
CLN5 SHISA9 KIR3DX1 XAF1 FSIP2 AKR1B15 ODF2L FCRL5 ARHGAP15 AC008072.1 GADL1 FBXO15 TRAPPC3L TMEM45A CCDC125 AL023806.1 ZSCAN30 ANKRD36C RDH16 REXO1L1P TMEM182 PARP15 MIPOL1 TPH2 ANKRD36BP2
ORC4 RP11-153M7.3 SULT1B1 ADAM32 ACOT11 CFLAR TBC1D8B CFAP54 BLOC1S6 ABCA6 PCDHA4 CCDC122 C4BPB ATP10B TOGARAM2 ANKRD36 TBC1D32 EIF4E OPHN1 GALR1 ALPK1 POTEC SHPRH CAPS2 SLFN12L
RASEF THUMPD1 CA5B ABCC9 SFT2D2 SPATA6L FAM228B NOPCHAP1 PTBP2 MYLK3 EYS C8orf34 ASB4 AP002962.1 POU5F2 CTD-2554C21.2 NPAP1 HTN3 RP11-536C10.3 NEDD4 WHAMMP2 OLA1P3 ADAMTSL3 NXNL2 LCLAT1
HSD17B2 ATP9B FMO5 MYOM3 PHC3 LECT2 RGPD5 OPRD1 OPRM1 INTU RP1-76C18.1 APOL4 FYB2 REL VPS13B MPV17L RP11-484L7.2 BMS1P1 SLC16A7 EPPIN HTRA4 DELEC1 TPTEP1 CYP3A5 CECR7
RNPC3 ZNF37A KLF8 HELB CCDC169 TNRC6B MCTP2 BAZ2B WHAMMP3 N4BP2L2 ZNF891 PPP1R12A TEX35 MDM4 SOD2 DYNAP SPTLC3 SLC25A16 RO60 GLB1L3 CCDC66 KMT2C NOS1 PUS7L RPS6KA5
ARID4A ADH4 TMEM41B KCNV1 RP11-455G16.1 ZNF519 SLC22A25 GBP4 SPDYE16 PNISR B4GALNT2 IGFL4 CPN2 USP33 CSPG4P12 PTPN4 PCMTD1 F2RL3 ABO ZNF562 CTCFL IKZF3 SAR1B ZNF292 EFCAB6
CCDC30 KIAA1328 CYB5R4 TSC1 ACSM2B RBM6 UBE3A CCDC144A OGA SZT2 EFCAB3 SLC30A2 FTO ANKRD36B ANKRD20A19P ABCA5 CHD9 SSBP2 RP11-307A17.2 CCDC88A TRA2A ZNF37BP ZNF286A MRPL42 TPRXL
LINC02898 UGT1A1 KMT2E CSNK1A1 PDS5B TECRL HDAC9 STK3 EML6 FNIP1 NIBAN3 RP11-568K15.1 AHI1 DPYSL2 ZNF670-ZNF695 IQCF3 ANKRD10 AGO3 ZNF451 MCOLN3 EFHC1 PAN3 LHFPL5 SHC4 TPCN2
VNN3P SCART1 PPIP5K2 TOR1AIP2 RP11-526A4.1 FBXO48 PHIP CCDC171 WFDC1 RP5-1000K24.2 HLA-DQA1 ZNF121 MCF2L2 HERC4 ZNF382 PKD1L2 ANKRD20A5P ZBTB20 REV3L BAG4 MAS1 NBEA RP11-124L9.2 PLEKHA5 ZNF345
RP11-386I23.1 RAD52 TSPYL1 ASCC1 POGZ UGGT2 UBE2W DMD SIGLEC10 TCF23 IL1RAPL1 EPM2AIP1 NAPG KIAA2012 SERPINA10 TTN ANO5 KCNMB1 RABGAP1L RP11-646I6.3 PTEN FAM171B RP11-453N18.1 CCL28 FAM47E
AP000769.1 STRN3 RIMKLB OR4A14P SRSF6 CCDC144BP LRRC49 TSC22D2 CLK1 ARID1B ZNF493 NEMF ARL17B GSTO2 DNAJC10 DPY19L2 CPLANE1 UBR2 CYB5R5 PABPC1P11 TCF4 ADGRB3 SLC38A6 ZNF736 OGT
